MZF1 (myeloid zinc finger 1)
Homo sapiens, GTRD 20.06

Method: at least one ChIP-seq meta-cluster of the factor in the promoter, -1000 to +100 bp from the transcription start site

Bound genes (1935):
AAK1 ABCA4 ABCB10 ABCB9 ABHD17B ABHD3 ABI1 ABT1 AC001226.1 AC003102.1 AC004241.4 AC004803.1 AC005256.1 AC005280.1 AC005393.1 AC005523.1 AC005614.1 AC006026.3 AC007029.1 AC007881.3 AC008060.2 AC008406.3 AC008522.1 AC008622.2 AC009097.4
AC009133.2 AC009163.7 AC009570.1 AC010761.2 AC011445.2 AC011450.1 AC011495.3 AC011498.1 AC011500.3 AC016257.1 AC020910.5 AC022509.4 AC022916.1 AC023347.1 AC023509.3 AC025437.3 AC025754.1 AC026333.3 AC051619.8 AC068888.2 AC073263.2 AC074032.1 AC084018.2 AC084082.1 AC093512.1
AC100778.3 AC100793.2 AC103591.3 AC103702.1 AC104695.4 AC108142.1 AC110769.2 AC112220.2 AC112907.3 AC113398.2 AC121761.2 AC121764.1 AC122129.2 AC124067.1 AC124067.2 AC133550.3 AC135178.4 AC135371.1 AC142472.1 AC145207.2 AC145285.6 AC243773.2 AC244453.2 AC245014.3 ACAD11
ACAP3 ACLY ACOT11 ACOT9 ACP1 ACP3 ACTA2 ACTR3 ACVR1 ACVR1B ADAM11 ADAR ADCY6 ADCY6-DT ADD3-AS1 ADGRA3 ADGRB3 ADNP ADPGK ADPGK-AS1 ADPRHL1 ADRB1 AF213884.3 AFG2B AFG3L2
AGFG2 AGGF1 AGO3 AHCYL1 AIG1 AIMP2 AJUBA AK4 AKAP9 AKIRIN2 AKNA AL020997.2 AL031432.3 AL033528.2 AL035658.1 AL121944.1 AL133299.1 AL138831.2 AL139288.1 AL157400.5 AL157904.1 AL162464.1 AL357078.1 AL360012.1 AL365295.1
AL449423.1 AL590714.1 AL592431.1 AL627171.1 AL645941.1 ALCAM ALDH1A2 ALDOA ALG1 ALG2 ALKBH3 ALKBH5 AMACR AMOTL1 ANAPC4 ANAPC5 ANG ANKIB1 ANKRD12 ANKRD13C ANKRD13C-DT ANKRD34A ANKRD40 ANKS1B ANO6
ANO8 ANXA2 ANXA4 AP000350.5 AP000757.2 AP001160.3 AP003174.1 AP005137.2 AP2A1 APBA3 APC2 APH1A APRT AQP6 AQR ARB2A ARF3 ARFGAP2 ARHGAP10 ARHGAP24 ARHGAP31-AS1 ARHGAP5 ARHGEF2-AS2 ARHGEF28 ARHGEF37
ARHGEF38 ARID1A ARID2 ARID4B ARID5B ARIH1 ARL2BP ARL4A ARMC8 ARPC5 ARRB2 ARRDC4 ARSK ASCC1 ASPH ASXL2 ATAD1 ATF6 ATF7IP2 ATG10 ATG5 ATL2 ATP10B ATP23 ATP5MF
ATP5MF-PTCD1 ATP6V0B ATP6V0E1 ATP6V1F ATP8A2 ATRNL1 ATXN2L B4GALT2 B4GALT6 B9D1 B9D2 BACE1 BACH2 BANP BASP1 BASP1-AS1 BATF2 BAZ1A-AS1 BBS4 BBX BCAR1 BCCIP BCORL1 BECN1 BEND6
BEST1 BHLHE40 BICRAL BIRC3 BLOC1S4 BMI1 BMS1 BPHL BRD2 BRD4 BRIX1 BRWD1 BSDC1 BTG3-AS1 BUB1B C11orf98P3 C12orf75 C15orf61 C17orf58 C17orf75 C18orf32 C1orf105 C1orf21 C1orf21-DT C2orf76
C3orf38 C4orf54 C5orf24 C6orf132 C6orf58 C8orf34 C9 C9orf85 CABIN1 CACNB3 CACTIN CACYBP CADPS2 CAMK2D CAMK4 CAP2 CAPN1 CAPN1-AS1 CARD10 CARHSP1 CARHSP1-DT CASC2 CAV1 CAV2 CAV2-DT
CBFA2T2 CBFB CBLL1 CBLL1-AS1 CBR4 CBX4 CBY1 CCBE1 CCDC107 CCDC112 CCDC12 CCDC15 CCDC159 CCDC163 CCDC178 CCDC33 CCDC47 CCDC62 CCDC88C CCDC89 CCNB1 CCNB2 CCNC CCND2 CCND3
CCNE1 CCNG2 CCNI CCSER1 CCT2 CCT3 CD320 CD37 CD46 CD46P1 CD55 CD68 CD8A CDC40 CDC42BPA CDC42SE1 CDC7 CDCA7 CDK18 CDK2AP2 CDK5RAP2 CDK7 CDKN2A CDKN2B-AS1 CDNF
CDPF1 CEBPG CECR2 CELF1 CELF6 CENPF CEP120 CEP131 CEP152 CEP170 CEP57L1 CEP70 CEP85 CERCAM CERT1 CFAP119 CFDP1 CFL1P1 CFLAR CGGBP1 CHCHD2 CHCHD3 CHD1 CHD3 CHD9
CHEK1 CHIT1 CHMP4B CHPF CHST12 CHTF18 CHTOP CIP2A CIPC CLHC1 CLIC1 CLIP1 CLK3 CLMP CLN6 CLPB CMAHP CMBL CNIH3 CNNM1 CNOT1 CNOT2 CNOT3 CNOT4 CNP
CNPPD1 CNRIP1 CNTNAP2 COA4 COBLL1 COG8 COL17A1 COL19A1 COL24A1 COL4A5 COL4A6 COPB2 COPB2-DT COPS3 COPS5 COPZ1 COQ3 COQ8B CORO1C COTL1 COX14 COX5B COX6A1 COXFA4 CPNE8
CPSF2 CPT1C CR1L CRABP2 CRADD CRBN CREB5 CREM CRHR1 CROCCP2 CRTAP CSNK1A1 CSNK1D CSNK1G1 CSNK1G2 CSPP1 CSRP2 CSTB CTDSPL2 CTSH CTTNBP2 CTXN2 CUL4A CUL4B CWC25
CXXC4 CXXC4-AS1 CYB561D2 CYB5R3 CYP20A1 CYP2J2 CZIB CZIB-DT DAAM1 DAB2 DACH1 DACT3-AS1 DAGLB DAXX DBI DCAF11 DCAF8 DCLRE1B DCP1A DDA1 DDR2 DDX10 DDX20 DDX3X DDX42
DDX54 DDX55 DDX59 DDX60L DEDD2 DENND4A DEPDC1B DEPDC5 DHDDS DHPS DHRS3 DIMT1 DIPK2A DKKL1 DLAT DLC1 DLG3-AS1 DLG4 DLGAP5 DLX4 DLX6 DNA2 DNAH2 DNAJB12 DNAJB4
DNAJC10 DNAJC25 DNAJC25-GNG10 DNAJC28 DNAJC6 DNM1L DNMT1 DOCK11 DOCK5 DPCD DPH6 DPH6-DT DPP8 DPYSL2 DRC3 DRC9 DRG2 DSCAML1 DST DUSP6 DYNC1I1 DYNLT5 DYRK2 DZIP1L DZIP3
EBF2 ECHDC1 ECHDC2 EDARADD EFCAB7 EFEMP2 EFNA3 EIF3J-DT EIF3K EIF4A1 EIF4A2 EIF4G2 EIF5A ELL2 ELMOD3 ELOVL1 ELOVL6 ELP3 ELP6 EMC3 EMC4 EMC7 EME1 EML2 EMX2
EMX2OS ENAH ENC1 ENO2 ENPP3 ENSG00000004866 ENSG00000111780 ENSG00000111850 ENSG00000115239 ENSG00000119812 ENSG00000124593 ENSG00000149557 ENSG00000159216 ENSG00000177822 ENSG00000180385 ENSG00000186301 ENSG00000188185 ENSG00000204422 ENSG00000206828 ENSG00000213026 ENSG00000215900 ENSG00000219993 ENSG00000223815 ENSG00000224157 ENSG00000224579
ENSG00000225173 ENSG00000226386 ENSG00000226419 ENSG00000226747 ENSG00000227938 ENSG00000227946 ENSG00000228065 ENSG00000230021 ENSG00000230910 ENSG00000231304 ENSG00000231764 ENSG00000231991 ENSG00000232298 ENSG00000232412 ENSG00000233766 ENSG00000233797 ENSG00000233877 ENSG00000234789 ENSG00000234967 ENSG00000236894 ENSG00000237054 ENSG00000238045 ENSG00000240429 ENSG00000240875 ENSG00000241456
ENSG00000244036 ENSG00000244879 ENSG00000245750 ENSG00000246250 ENSG00000248121 ENSG00000249112 ENSG00000249116 ENSG00000249514 ENSG00000250159 ENSG00000250629 ENSG00000250762 ENSG00000251445 ENSG00000251450 ENSG00000253552 ENSG00000253912 ENSG00000254929 ENSG00000255073 ENSG00000255552 ENSG00000255568 ENSG00000255921 ENSG00000256028 ENSG00000256044 ENSG00000256083 ENSG00000256861 ENSG00000256950
ENSG00000257155 ENSG00000257681 ENSG00000257848 ENSG00000257885 ENSG00000258101 ENSG00000258325 ENSG00000258446 ENSG00000258457 ENSG00000258704 ENSG00000258924 ENSG00000259132 ENSG00000259164 ENSG00000259235 ENSG00000259348 ENSG00000259595 ENSG00000259943 ENSG00000260007 ENSG00000260103 ENSG00000260233 ENSG00000260352 ENSG00000260992 ENSG00000261029 ENSG00000261071 ENSG00000261348 ENSG00000261423
ENSG00000262879 ENSG00000263963 ENSG00000264538 ENSG00000264772 ENSG00000266904 ENSG00000266929 ENSG00000266969 ENSG00000267001 ENSG00000267321 ENSG00000269514 ENSG00000269961 ENSG00000271040 ENSG00000271343 ENSG00000271853 ENSG00000272104 ENSG00000272273 ENSG00000272617 ENSG00000272677 ENSG00000272896 ENSG00000273015 ENSG00000273025 ENSG00000273297 ENSG00000273654 ENSG00000273734 ENSG00000273961
ENSG00000274798 ENSG00000275406 ENSG00000275559 ENSG00000275693 ENSG00000277460 ENSG00000277916 ENSG00000278334 ENSG00000278982 ENSG00000278993 ENSG00000279086 ENSG00000279140 ENSG00000279581 ENSG00000279692 ENSG00000280233 ENSG00000280331 ENSG00000280607 ENSG00000280893 ENSG00000280987 ENSG00000283485 ENTREP3 EOMES EPCIP-AS1 EPDR1 EPHA3 EPHA5-AS1
EPS15-AS1 EPS8 ERBB3 ERBIN ERC1 ERCC4 ERG28 ERI2 ERLEC1 ESRRB ETS2 ETV3 ETV5 EXOC4 EXOC6B EXOSC1 EXOSC4 EXOSC6 EYA1 EYA4 F2RL1 FAAH2 FAF1 FAM131A FAM133B
FAM135A FAM151B-DT FAM184A FAM185A FAM220A FAM227A FAM3C FAM81A FBN2 FBXL19 FBXL3 FBXO27 FBXO36 FBXO9 FBXW7 FDXR FEM1A FEM1C FES FGD4 FGFR1OP2 FGGY FHIP1A FKBP9 FLNC-AS1
FLOT1 FLT3 FMC1 FMC1-LUC7L2 FMNL1 FNTB FOSL2 FOXG1 FOXO4 FOXP2 FOXP4 FOXP4-AS1 FOXQ1 FRAS1 FREM2 FRMD3 FRMD4B FRMD5 FRS3 FSCN2 FSIP2 FTCDNL1 FZD1 FZD4 FZD4-DT
FZR1 GABBR1 GABPB1 GALK2 GALT GARNL3 GART GAS1RR GATA6 GATA6-AS1 GATM GBA1 GCHFR GCNT2 GDF15 GDNF GEMIN2 GEMIN8 GFM2 GFOD2 GGPS1 GGTA1 GHDC GIN1 GINS1
GINS3 GJA1 GLCE GLI3 GLIPR1L1 GLRX5 GLT8D1 GLT8D2 GMEB1 GMNC GMNN GMPR GNAI1 GNAI3 GNAL GNAQ GNG11 GNG2 GNG5 GNPNAT1 GPAT4 GPBP1 GPC6 GPHN GPI
GPR161 GPRC5D-AS1 GPSM3 GPX1 GRAMD1B GRHL3 GRK4 GSTA4 GSTO1 GTF2A2 GTPBP2 GTPBP3 GUSBP2 GZF1 H1-5 H2AC12 H2AC21 H2AX H2BC18 H3C9P H4C16 H4C8 HAPLN1 HAPLN2 HAPSTR1
HASPIN HBP1 HCFC1R1 HCG15 HDAC5 HDAC7 HDDC2 HDGFL2 HECTD2 HELZ HEMK1 HERC1 HEXIM1 HEY2 HIBCH HIF1A-AS3 HIGD2B HIPK3 HK1 HLA-A HLA-B HLA-C HLA-DMA HLA-DQA1 HLA-L
HMBS HMCN1 HMG20A HMGB1 HNRNPA0 HNRNPD HNRNPH3 HNRNPLL HNRNPUL1 HOMEZ HOXA-AS3 HOXA10-HOXA9 HOXA11-AS HOXA3 HOXA4 HOXB-AS3 HOXB3 HOXB4 HOXC5 HOXD11 HOXD3 HPSE HS3ST3A1 HSD17B1-AS1 HSP90AA1
HSP90B1 HSPA14 HSPD1 HSPE1 HSPE1-MOB4 HUS1 HYI HYI-AS1 ICAM4 IDH1 IDH1-AS1 IFRD1 IFTAP IGFL4 IMP3 INKA2 INTS13 INTS14 IPO11 IPO5 IQCH-AS1 IRF2BP1 IRF2BP2 IRX3 IRX4
ISCA1 ISG20 ISL2 ISYNA1 ITFG2-AS1 ITGA1 ITGA6 ITGB3BP ITIH4 ITPR2 ITPRIP JADE1 JAG1 JAK2 JMJD1C JMJD4 JOSD1 JPT1 JSRP1 KAT6B KAZALD1 KAZALD1-DT KCNAB1 KCNB1 KCNC3
KCNJ5 KCNK1 KCTD3 KDM4B KDM6B KDM7A KHDC4 KHDRBS1 KHSRP KIAA0408 KIAA1549 KIF11 KIF21A KIF22 KIF2A KIFAP3 KLF2-DT KLF7 KLHL22 KLHL27 KLRG1 KPNA1 KPNB1 KPNB1-DT KRABD2
KRAS KRIT1 KRT19P2 KRT8 LAGE3 LARP6 LARS2 LBR LBX1-AS1 LCDR LCORL LDHA LDHB LEKR1 LETMD1 LIAS LIG1 LIMA1 LIN28B LINC00240 LINC00365 LINC00652 LINC00933 LINC00958 LINC01152
LINC01227 LINC01535 LINC01778 LINC01990 LINC02044 LINC02210 LINC02210-CRHR1 LINC02366 LINC02453 LINC02506 LINC02532 LINC02815 LINC02901 LINC03014 LINC03015 LINC03146 LLGL1 LMNB1 LMNB1-DT LMO4 LNCATV LNPEP LOC101927164 LOC101927468 LOC101928053
LOC105370103 LOC105370532 LOC105370969 LOC105372969 LOC124900291 LOC124903956 LOC124904411 LOC124904769 LOC127814295 LOC646012 LOC729732 LPCAT4 LPXN LRIG3 LRP1B LRP6 LRRC37A5P LRRC49 LSM7 LTBP1 LTBP4 LUC7L2 LY6G6D LYPLA2 LYSMD3
M6PR MACIR MACROH2A2 MAML1 MAML3 MAN2A2 MAN2C1 MANSC1 MAP1A MAP3K6 MAP4K1 MAP7D1 MAPK10 MAPK4 MAPK8IP3 MARCHF4 MARCHF5 MARS1 MATR3 MAZ MBD1 MBOAT1 MCC MCCC1 MCM3
MCRIP2 MCTP1 MCTP2 MDGA1 MDH1 MDM2 MECOM MED11 MED12L MED23 MEGF10 MEMO1 METTL15 METTL26 MEX3B MFHAS1 MFN1 MFSD6 MGAT1 MGAT5 MIB1 MIB2 MICA MICB MIDEAS
MIF MIF4GD MIF4GD-DT MILIP MINDY1 MIR129-2 MIR1915 MIR1915HG MIR194-1 MIR219A1 MIR3913-1 MIR3936HG MIR4453HG MIR4505 MIR4512 MIR4799 MIR548AL MIR575 MIR615 MIR7845 MKNK1 MLF2 MMACHC MN1 MORC3
MOSMO MOSPD3 MOXD1 MPC2 MPHOSPH6 MPND MRC2 MRM2 MRNIP MRNIP-DT MRPL27 MRPL37 MRPL39 MRPL51 MRPL54 MRPS2 MRPS28 MRPS33 MRTFA-AS1 MSANTD3 MSL1 MSL2 MSMP MT-CO1 MT-RNR1
MT-TF MT-TQ MT-TW MTCL2 MTCL3 MTCO3P12 MTERF3 MTERF4 MTF2 MTHFD2 MTHFD2L MTMR9 MTND5P11 MTO1 MTR MXD4 MXI1 MYCBP MYCBP2-AS1 MYO1E MYO3A MYO7B MZF1 NAA38 NAA50
NAGK NAGLU NAGPA NBEA NBEAL1 NBPF1 NBPF3 NBR1 NCAPD2 NCK1 NCK1-DT NCLN NCOA2 NCOA7 NDFIP2 NDFIP2-AS1 NDRG2 NDUFA10 NDUFA12 NDUFS6 NEK8 NEO1 NETO2 NFATC2 NFE2L1
NFIB-AS1 NFIX NFKBID NIF3L1 NIP7 NIPA2 NKAIN1 NKIRAS1 NKX3-1 NOL6 NOL7 NOP10 NOP2 NPAS3 NPC1 NPLOC4 NPRL2 NPRL3 NR2C1 NR2F1 NR2F1-AS1 NR4A1 NRCAM NRIP3-DT NRL
NRP1 NRP2 NRSN2 NRXN3 NSA2 NSD1 NSD3 NT5C3A NTS NUAK1 NUAK2 NUBP2 NUBPL NUCLEOLIN NUDT1 NUDT3 NUF2 NUP155 NUP42 NUP43 NUTM1 NXN OAZ1 OCEL1 ODAD4
ODR4 OGFOD2 OLFML2B OMA1 ORC1 ORMDL2 OSBPL7 OTULIN OTULIN-DT OVOS2P P3H2 P3H2-AS1 P3H3 PAAF1 PABIR1 PABPC1L PAIP1 PALLD PANK1 PARD3 PARD6B PARN PARP2 PARP3 PARP6
PAXBP1 PAXIP1 PAXIP1-DT PBX1 PCAT19 PCBP2 PCDH7 PCGF1 PCID2 PCSK2 PCSK5 PDCD6IP PDE4D PDE4DIP PDRG1 PDXDC2P PDXDC2P-NPIPB14P PDXK PDZD2 PDZD8 PEAK1 PELO PELO-AS1 PEMT PEX39
PFKFB2 PFKM PGAM1P5 PGAP1 PGBD4 PGGT1B PGM1 PGM2L1 PHF12 PHF21B PHF23 PIERCE1 PIF1 PIGC PIGH PIGO PIGO-AS1 PIK3C2B PIK3R3 PIN4 PIPOX PITPNB PITPNC1 PITX1 PITX2
PKD2L2 PKIG PKM PKP2 PLA2G12A PLAC8 PLAUR PLCD3 PLCL2 PLCXD1 PLD1 PLEC PLEKHA8P1 PLEKHG3 PLEKHM3 PLK3 PLPBP PLPP1 PLS3 PLSCR1 PLXDC1 PMPCB PMS2 PNKP PNRC2
POC5 POLD1 POLDIP2 POLH POLK POLR1G POLR2I POLR3B POLR3G POP4 PPA2 PPFIBP1 PPIC PPIL3 PPIP5K2 PPM1D PPP1R12B PPP1R13L PPP1R15B PPP1R1A PPP1R9B PPP2R1A PPP4R3B PPP6R3 PRC1
PRDM4 PRDM5 PRDX2 PRICKLE2-AS3 PRKAA1 PRKAG1 PRKAG2 PRKCE PRKCI PRMT3 PROS1 PROSER1 PRPF18 PRPF31 PRPF40B PRR11 PRRT2 PSIP1 PSMA3 PSMA7 PSMD9 PSME3 PSMG4 PTCD1 PTCH1
PTDSS1 PTGFRN PTMA PTP4A2 PTPA PTPN13 PTPRF PTPRG PTPRK PTPRS PTX3 PUF60 PURB PUSL1 PVR QKI QSOX1 RAB11A RAB11FIP2 RAB17 RAB17-DT RAB18 RAB29 RAB33A RAB34
RAB3GAP2 RABEP1 RABGAP1 RABGAP1L RABGGTA RAD1 RAD17 RAD23A RAD9A RAD9B RAG1 RAI1 RAI14 RALA RALGAPA2 RANBP3 RANBP3-DT RAP1GAP RAPGEF3 RASA1 RASA2 RASGRP4 RBBP7 RBM23 RBM28
RBM39 RBM45 RBPJ RBSN RDUR RDX RERE RETREG2 RETSAT REV1 REXO4 REXO5 RFX1 RFX2 RGL1 RGS5 RHOA RHOBTB3 RHOJ RICTOR RIMKLB RING1 RINT1 RIOK2 RITA1
RLIG1 RMDN3 RN7SK RN7SL2 RN7SL346P RN7SL521P RN7SL525P RNASE4 RND1 RNF130 RNF138 RNF14 RNF217 RNF217-AS1 RNF40 RNF43 RNU1-6P RNU11 RNU5A-1 RNU6-194P RNU6-92P RNU7-27P RNU7-41P RNVU1-14 RNVU1-23
RO60 ROR1-AS1 RP9 RPL14 RPL22L1 RPL23A RPL23AP79 RPL27A RPL35A RPL37 RPL39 RPL9 RPPH1 RPS12 RPS13 RPS16 RPS20P17 RPS26 RPS27A RPS29 RPS3 RPS5P5 RPS6KA1 RPS7 RPUSD4
RRAGC-DT RRM1 RRN3P1 RRP1 RRP9 RSPO2 RSRP1 RSU1 RTN4 RUFY1 RUFY3 RUSC1 S100A10 SAFB SAFB2 SALL1 SAMD4B SAR1B SARNP SATB2 SAV1 SBNO1-AS1 SCAF11 SCAND3 SCAPER
SCAT2 SCFD1 SCG5 SCP2 SCUBE2 SDCCAG8 SEC22B SEC31A SEC61B SECISBP2L SELENOS SEMA3A SEMA6D SENP1 SEPSECS SEPTIN7 SEPTIN7-DT SERBP1 SERF2 SERTAD1 SERTAD2 SERTAD3 SESN1 SESN2 SET
SETD5 SETDB1 SF3A3 SFMBT1 SFPQ SFR1 SGO1 SGSM1 SH2B1 SH3RF2 SH3YL1 SHC4 SHLD3 SIL1 SIRAL1 SIVA1 SIX4 SKAP1 SKIC3 SKIDA1 SLC12A1 SLC1A2 SLC1A5 SLC22A5 SLC24A1
SLC25A12 SLC25A26 SLC25A45 SLC2A11 SLC2A13 SLC30A10 SLC35F1 SLC39A3 SLC43A1 SLC4A1AP SLC6A9 SLCO4A1 SLFN11 SLFN5 SLU7 SMAD7 SMAP2 SMARCA4 SMG1 SMG7 SMG7-AS1 SMG8 SMG9 SMIM14 SMIM14-DT
SMIM15 SMYD3 SNAP47 SNAPC5 SNCA SNHG10 SNHG5 SNHG7 SNORA14B SNORD15A SNORD2 SNORD42B SNRNP35 SNX15 SON SORD SPCS1 SPCS3 SPPL2B SPRY1 SPRY2 SPSB3 SQSTM1 SREK1 SRI
SRP54 SRPK1 SRPK2 SRRM2 SRSF1 SSBP1 ST7L STAG2 STAM STAM-DT STAP2 STAT6 STEAP2 STEAP2-AS1 STIM2 STIM2-AS1 STK10 STOX2 STRAP STRN3 STUM STX12 STX16 STX16-NPEPL1 SUB1
SULF1 SUMF2 SUPT3H SUPT7L SUPV3L1 SUZ12 SYNGR4 SYNM SYNPO TAF1B TAF5L TARBP2 TBC1D20 TBC1D23 TBC1D31 TBCB TBCC TBCD TBK1 TBPL1 TBX3 TCEANC2 TCF4 TCF7L2 TCTA
TDRD3 TEAD2 TENM3 TENT2 TET3 TEX30 TFAP2A TFAP2E-AS1 TFPT TGFBI TGIF1 TGILR TGS1 THAP10 THAP2 THAP9-AS1 THOC6 THUMPD2 TIAL1 TIAM1 TIMELESS TIMM10 TIMM22 TIPRL TK1
TLCD1 TLCD3B TLE2 TLE3 TLK2 TLN1 TM7SF3 TMA16 TMBIM4 TMBIM6 TMCO6 TMEM100 TMEM101 TMEM116 TMEM127 TMEM132A TMEM141 TMEM143 TMEM14EP TMEM167B TMEM181 TMEM198 TMEM217 TMEM218 TMEM219
TMEM237 TMEM242 TMEM248 TMEM39B TMEM51 TMEM59 TMEM65 TMEM68 TNC TNFSF9 TNNT1 TNPO3 TNRC6B TNS2 TNS2-AS1 TOM1L2 TOMM20 TOMM40 TP53BP1 TPBG TPI1P2 TPM3 TPP2 TPR TRABD2B
TRAF4 TRAF5 TRAF6 TRAPPC13 TRAPPC3 TRD-AS1 TRDMT1 TRERF1 TRIB1 TRIM11 TRIM2 TRIM23 TRIM25 TRIM28 TRIM37 TRIM41 TRIM47 TRIM59 TRIM59-IFT80 TRIP10 TRIP12 TRIP6 TRMT1 TRPM7 TSACC
TSC22D4 TSHR TSHZ2 TSHZ3 TSLP TSPAN10 TSPAN12 TTBK2 TTC1 TTC21A TTC21B TTC28-AS1 TTC33 TTC41P TTI2 TTLL5 TUBA1B TUBA1C TUBB TUBGCP3 TWF1 TYRO3 TYSND1 TYW3 TZMP1
U2AF2 UBA1 UBA5 UBE2H UBE2L3 UBE2M UBE2Q2P1 UBE3A UBE4A UBTF UBXN1 UCHL5 UFC1 UGGT1 UHMK1 ULBP1 UNC45A URB2 UROS USP11 USP21 USP32 USP38 USP38-DT USP44
USP48 USP54 USP8 USPL1 UST UTRN VASP VCAN VEPH1 VGLL4 VILL VIM VIRMA VLDLR-AS1 VMA12 VPS29 VPS33A VPS4B VRK2 WARS1 WASF1 WASHC4 WDFY2 WDPCP WDR11
WDR11-DT WDR25 WDR41 WDR89 WEE2-AS1 WIPF2 WWC1 WWTR1 XPO5 XPOT XRCC2 YAP1 YAP1-DT YEATS4 YKT6 YOD1 YWHAZ Y_RNA Z99943.1 ZBED8L ZBTB14 ZBTB22 ZBTB35 ZBTB44 ZBTB44-DT
ZBTB45 ZBTB8A ZDHHC16 ZDHHC17 ZEB2 ZFC3H1 ZFHX2 ZFHX4 ZFP1 ZFP36 ZFP91 ZFYVE1 ZKSCAN2 ZKSCAN5 ZKSCAN8 ZMPSTE24 ZMYM4 ZNF12 ZNF143 ZNF143-AS1 ZNF165 ZNF181 ZNF19 ZNF207 ZNF217
ZNF221 ZNF233 ZNF248 ZNF281 ZNF341-AS1 ZNF343 ZNF384 ZNF398 ZNF436 ZNF473CR ZNF503-AS2 ZNF521 ZNF526 ZNF561 ZNF561-AS1 ZNF568 ZNF56P ZNF573 ZNF580 ZNF581 ZNF583 ZNF589 ZNF608 ZNF687 ZNF687-AS1
ZNF775 ZNF780A ZNF790-AS1 ZNF792 ZNF829 ZNF839 ZNRD2 ZNRF2 ZSCAN5A ZSCAN5A-AS1
